GO term: positive regulation of TORC2 signaling
Species: Macaca mulatta
Database: Gene Ontology annotations
Description: Any process that activates or increases the frequency, rate or extent of TORC2 signaling.
Identifier: GO:1904515
Synonyms: positive regulation of TORC2 signal transduction; up regulation of TORC2 signal transduction; up regulation of TORC2 signaling; up-regulation of TORC2 signal transduction; up-regulation of TORC2 signaling; upregulation of TORC2 signal transduction
Parent terms: is a positive regulation of TOR signaling; is a regulation of TORC2 signaling
Regulates: positively regulates TORC2 signaling
Aspect: biological process
Evidence codes: IBA biological aspect of ancestor; IEA electronic annotation

Genes annotated directly (1):
- OTUD5 (OTU deubiquitinase 5): involved in, IBA; IEA

Genes annotated directly: involved in, IEA (6):
NCKAP1L, AKT1, USP9X, OTUD7B, EP300, TBK1
